# carotid stenosis

Organism: Mus musculus
Source: Alliance of Genome Resources disease annotations
Evidence codes: IEA electronic annotation

Narrowing or stricture of any part of the CAROTID ARTERIES, most often due to atherosclerotic plaque formation. Ulcerations may form in atherosclerotic plaques and induce THROMBUS formation. Platelet or cholesterol emboli may arise from stenotic carotid lesions and induce a TRANSIENT ISCHEMIC ATTACK; CEREBROVASCULAR ACCIDENT; or temporary blindness (AMAUROSIS FUGAX). (From Adams et al., Principles of Neurology, 6th ed, pp 822-3)

Associated genes (18):
- Mthfr (methylenetetrahydrofolate reductase): implicated via orthology, IEA based on MTHFR (Hsa)
- Mfn2 (mitofusin 2): implicated via orthology, IEA based on Mfn2 (Rno)
- Mmp1b (matrix metallopeptidase 1b (interstitial collagenase)): implicated via orthology, IEA based on MMP1 (Hsa)
- Mt2 (metallothionein 2): implicated via orthology, IEA based on MT2A (Hsa)
- Il10 (interleukin 10): implicated via orthology, IEA based on IL10 (Hsa)
- Cnp (2',3'-cyclic nucleotide 3' phosphodiesterase): implicated via orthology, IEA based on Cnp (Rno)
- Fabp2 (fatty acid binding protein 2, intestinal): implicated via orthology, IEA based on FABP2 (Hsa)
- Pla2g7 (phospholipase A2, group VII (platelet-activating factor acetylhydrolase, plasma)): marker via orthology, IEA based on PLA2G7 (Hsa)
- Nr1h3 (nuclear receptor subfamily 1, group H, member 3): marker via orthology, IEA based on NR1H3 (Hsa)
- Vcam1 (vascular cell adhesion molecule 1): implicated via orthology, IEA based on Vcam1 (Rno)
- Mmp1a (matrix metallopeptidase 1a (interstitial collagenase)): implicated via orthology, IEA based on MMP1 (Hsa)
- Il4 (interleukin 4): marker via orthology, IEA based on Il4 (Rno)
- Procr (protein C receptor, endothelial): marker via orthology, IEA based on Procr (Rno)
- Tlr2 (toll-like receptor 2): implicated via orthology, IEA based on Tlr2 (Rno)
- Ptgis (prostaglandin I2 (prostacyclin) synthase): implicated via orthology, IEA based on PTGIS (Hsa)
- Mmp3 (matrix metallopeptidase 3): implicated via orthology, IEA based on MMP3 (Hsa)
- F2 (coagulation factor II): implicated via orthology, IEA based on F2 (Hsa)
- Tlr4 (toll-like receptor 4): implicated via orthology, IEA based on Tlr4 (Rno)

Identifier: DOID:13001
Synonyms: Carotid Artery Narrowing; Carotid Artery Narrowings; Carotid Artery Plaque; Carotid Artery Plaques; Carotid Artery Stenoses; Carotid Artery Stenosis
Parent terms: is a carotid artery disease; is a Arterial Occlusive Diseases
